microRNA set: cytochrome-c oxidase activity (GO:0004129)
Species: Mus musculus
Database: miEAA, GO Annotations indirect mature

microRNAs (7):
- mmu-miR-26b-5p
- mmu-miR-199a-3p
- mmu-miR-19b-3p
- mmu-miR-30e-5p
- mmu-miR-301b-3p
- mmu-miR-26a-5p
- mmu-miR-101a-3p
